# Glioma

Organism: Homo sapiens
Source: Enrichr library PhenGenI Association 2021
Set type: genes mapped to variants associated with a trait
Resource: https://www.ncbi.nlm.nih.gov/gap/phegeni

Genes (49):
ARHGEF28 ATG14 CDKN2A CDKN2B CDKN2B-AS1 DLG2 EGFR ENC1 ETFA GOLGA3 GSDMC HMGB3P23 HPSE2 HSPE1P12 LGALS3 LINC00977 LOC101928875 LRRC31 MAPK1IP1L MIR3686 MLN MTHFD2P1 OLFM1 PACRG PHLDA1
PHLDB1 POLR2A POLR3B PRH1-PRR4 PRR4 RNY4P22 RPL10P13 RPS18P6 RTEL1 RTEL1-TNFRSF6B SEC61G SLC25A5P8 SV2B TAS2R14 TAS2R7 TAS2R8 TERT TJP2 TMPRSS12 TP53 TRY-GTA12-1 VENTXP7 ZBTB16 ZBTB46
